Relations of Homo sapiens CCSAP in curated interaction databases, through Pathway Commons

CCSAP interacts with APEX1 (BioGRID) [PMID 28986522]; CEP63 (IntAct) [PMID 35709258]; DISC1 (IntAct) [PMID 31413325]; HDAC1 (IntAct/BioGRID) [PMID 26949739]; TNIP2 (BioGRID) [PMID 27609421].